Organism: Homo sapiens
Source: Harmonizome dataset TISSUES Text-mining Tissue Protein Expression Evidence Scores
Set type: tissue
Association: protein-tissue associations from automated text-mining of biomedical literature
Measurement: association by text-mining

Genes (722):
IL2, CD34, CSF2, CD4, IL3, FN1, INS, FGF2, THY1, NANOG, ALB, TGFB1, TF, ALPP, ALPL, ACAN, ALPG, SOX2, NES, IL1B, FLT3, CD58, CD44, IGF1, PROM1,
THPO, TNF, ICAM1, IL1A, IL6, KLF4, KITLG, IL4, CD86, NGF, CD80, BMP2, FGF1, SOX9, CD40, BGLAP, FUT4, TFRC, NCAM1, CD38, BMP4, CD28, IL2RA, IFNA1, CD83,
HLA-B, TAS2R41, SPP1, CDH1, GFAP, CAT, GFER, EPO, CD40LG, TRAC, HBA1, HBA2, TP53, GDNF, IVL, VEGFA, CD33, TJP1, CD19, CD5, MMP1, PAX6, ABCG2, ITGAM, SOD2,
MCAM, HLA-DRB1, GJA1, MBP, FRA10AC1, AKT1, MAP2, BDNF, CD69, MRAP, RUNX2, ANXA5, IL10, ZRSR2P1, GATA4, TERT, VWF, NGFR, ITGAL, GAPDH, MMP2, TAT, FGF4, HSPA4, FLT1,
DCN, KRT18, TAS2R8, CD2, UTF1, ESR1, CD68, GLB1, DNAH8, ACTB, TIMP1, ACTG1, LYZ, HIF1A, TH, VCAM1, PLG, FGF5, ABHD14A, MMP3, EGFR, HSPD1, GCG, TAS2R19, F8,
AFP, NOG, CD276, EPCAM, ENO2, MMP13, MMP9, CDH5, SOX17, GALC, HIRIP3, CSN1S1, CD79A, KRT3, NOTCH1, ACP3, CD24, SHMT2, DUSP9, IVD, CSF1, RLBP1, WNT3A, IL7, FOXA2,
ASPDH, CDKN2A, SRC, HRAS, MGAM, BMI1, KDR, CD9, PRL, TGFB2, MYOD1, CTLA4, SPARC, DNAJC9, FOS, TNFSF8, B3GAT1, ITGA5, CCND1, CCL2, FCGR1A, KRT8, OCLN, TNC, CASP3,
DECR1, TMEM108, FLG, BCL2L1, ACTR5, ITGB1, HAVCR1, SEBOX, CXCL12, GATA6, ITGA2B, B2M, KRT5, CCL3, BMP7, CDX2, RGMA, DUSP12, CCDC141, TVP23B, MIXL1, SHH, VCAN, SLC35G1, IL15,
NEUROD1, PGK1, VCL, IGF2R, HPRT1, HK1, BAX, PTH, CAPN1, COL1A2, PTPRC, NDUFV3, SOX1, TAS2R7, IGF2, CD7, DAZL, MMP14, LPL, HLA-C, CD1C, OSM, HSD3B1, BMP6, IBSP,
STAT3, H2AZ1, HBEGF, DUSP8, CEP83, LRRCC1, PLAU, SLC2A2, TIMP2, H3-7, HLA-E, COL2A1, H3-3B, H3-3A, SLC2A1, TSPO, KRT19, ODC1, ECM2, JUN, PPARG, ASCL1, GLUL, PDGFB, HLA-A,
FOXP3, RHO, POU5F1, IGHV3-30, PCBP4, CYP1A1, PARP1, GATC, ERBB2, NLN, CALHM6, TXN, HLA-G, MUC5B, SI, FGF7, KRT7, CLDN1, IDO1, IDNK, ITGA4, MYOG, REL, PPIG, NUBPL,
LMNA, CLDN7, IARS2, PAX2, CLPB, IGF1R, DPP4, LRBA, TGFB3, RHBDD3, SPTA1, PLAT, PRF1, PPAN, ITGA6, STYK1, LTA, PTH1R, CSF3, CSN2, FABP9, ICAM2, DES, NDST4, SUPT20H,
AGO1, LIFR, TNFSF4, SLC2A13, RBM44, KLRD1, CD1B, NF1, CDKN1A, ZSCAN4, KRT15, TMEM185A, HGF, PCNA, HSPA1B, CBS, TYR, CFTR, ABCB1, PGM1, CHAT, MUC1, TKT, MSX2, HSP90AA1,
STK16, STRA8, GSTA1, NT5E, NELFCD, BIRC5, PDE4DIP, PTGS2, SPRR1B, ACE, NME2, EDN3, SRY, PPID, CEBPD, ZBTB16, PPP1R17, TG, FGFR3, TFPT, PDXK, CD1A, GSTA3, COL18A1, SP7,
NKX2-2, GSTA2, GSTA4, DLK1, PAX4, CDK2, H2AX, PSPHP1, FGFR2, DDB1, NDUFAB1, SST, HYLS1, GUSB, FOXD3, APC, LMX1A, LTF, MTAP, ACSL1, NOS3, RPE65, OLIG2, HNF4A, CCR7,
SYP, MMP7, NPTX1, FBXO9, RCE1, CD8B, ACHE, HBG2, SELE, BCR, UQCR10, ALDOA, HMX1, GON4L, TAC1, TLR7, MGA, DKK1, P4HB, PLCL1, KIR2DL1, CD3G, SLC35G5, FOXR1, AR,
EDN1, IGFBP2, SLC30A1, PUS10, PI4KA, TLR8, CD37, IGFBP1, BORA, SDHA, MIA, AREG, H2BC6, H2BC10, FTH1, COL1A1, CNOT4, PKLR, LDHA, KCNH5, GMPPB, PGR, RBFOX3, TNMD, CYP3A4,
NME1-NME2, DRGX, H2BC8, CD14, PDE9A, BAG1, FGFR1, FARSB, GZMB, DNMT3B, NTF3, TNFRSF1A, POMC, MYBL1, ITGB3, MET, DHFR, FMOD, PI3, CDH2, PTPRO, TADA2A, TYMS, COL10A1, CYB561,
PTEN, TAGLN, HASPIN, PPIA, AMT, TNFRSF18, GATA3, TCF4, CFD, CYP19A1, KCNIP3, GALE, GP1BA, SLPI, TACSTD2, SCARB1, ZHX2, KLRK1, MPL, PGF, NR5A2, CD72, NR3C1, SHMT1, RABAC1,
FARS2, COL8A1, CXCR4, SMTN, DCT, PROX1, CDK4, PRDX6, IL5, DNMT3A, FBL, GATA2, TNFSF10, ANGPT1, G6PD, CNTF, PKM, KRT14, FTL, CYP1A2, VIP, BRD9, CARD17P, GJB6, MCEE,
MRPL58, OTX2, CLEC3A, MS4A1, EFTUD2, MDK, LAX1, MAPK8, CDC14B, AOC3, CRY1, SFTPC, PAX7, ISL1, GNRH1, ECM1, GPX1, S100A9, ACKR1, DNTT, MCM8, CUZD1, CXCL10, IFNB1, IL12B,
LGALS3, IGFBP3, CSF1R, ACVR1B, CLDN3, EGR1, FASLG, SLC2A3, ELN, LORICRIN, H2AC20, H2AC19, H2AC18, CD36, SDC2, CALM3, CALM2, CA2, CALCA, TLR2, SPHAR, CALM1, HBB, CLEC2B, CCR5,
NTF4, CLEC10A, KRT9, KHDC3L, MTOR, DOCK9, ST20, SYCP3, FER, KRAS, GLYCTK, ESAM, TNFSF11, IL11, MYH6, GGT1, ERF, CALCR, USP3, CD81, PRG4, TPI1, TAS2R16, MAPK9, SCARB2,
FCER2, HYAL3, ZIC1, ASRGL1, KLRC1, KHSRP, NOLC1, GDF5, RAG2, AP2S1, IGFBP5, ID1, KLF2, MSH2, TAGLN2, CKAP2, CD53, TEX11, GCK, GPX4, MMP27, GPC4, RBFOX2, WT1, CYP2D7,
PDE1A, PKN3, EOMES, LGALS1, MKI67, CR1, SERINC2, ZNF17, TAP1, ADGRE5, FBLL1, CNTROB, MPLKIP, SLC16A4, HMGCR, STX1A, CTSK, DLL1, CXCR5, COL8A2, CSPG5, TUBB1, CYP2D6, SLC1A3, CD8A,
FASN, CMKLR2, APLP2, MAN2C1, SERINC1, GJB1, HAND1, PIWIL1, COLEC12, CYP2E1, SRI, ST8SIA2, ZNF174, HSPA1A, CASP8, RBKS, HES4, RCC1, PTGS1, GPX5, OLFM3, TJP2, CD247, TGM1, TMPRSS11D,
MEF2C, IGFBP6, SLC16A3, ATG5, ALOX15B, CTSC, NPS, CDH11, ATG10, POU5F1B, PTPRU, NASP, ALDH3A1, HOXA5, LPO, ABL1, TPR, PRKN, FKBP2, TUBB, PPIB, ADH5, ASNS, RNASEH2A, NPTXR,
PCK2, PCK1, CDSN, RELB, PAXBP1, IFIH1, SIGLEC10, IL25, TXNRD3, ABCB9, IPO13, PRAMEF20, HAVCR2, ITGB2, MDH2, BANK1, MDH1, CD5L, HDAC7, ALK, NBPF8, BATF2, MARCHF1, MTX2, TNFSF9,
IL9, TOP1, SEMA4D, MTM1, IGH, IGHE, HLA-DPB1, FLT3LG, FUT2, LCK, TLR3, CRBN, SPN, IFNG, SIVA1, LILRB4, VIL1, CRKL, NSL1, CNOT12, HLA-DRB4, AFF2

Gene list: culture condition
